GO term: carnosine N-methyltransferase activity
Species: Bos taurus
Database: Gene Ontology annotations
Description: Catalysis of the reaction: S-adenosyl-L-methionine + carnosine = S-adenosyl-L-homocysteine + anserine + H+.
Identifier: GO:0030735
Parent terms: is a S-adenosylmethionine-dependent methyltransferase activity
Aspect: molecular function
Evidence codes: IBA biological aspect of ancestor; IEA electronic annotation

Genes annotated directly (1):
- CARNMT1 (carnosine N-methyltransferase 1): enables, IEA; IBA
